cytosolic proteasome complex
Arabidopsis thaliana, Gene Ontology annotations

A proteasome complex found in the cytosol of a cell.

Identifier: GO:0031597
Parent terms: is a proteasome complex; part of cytosol
Aspect: cellular component
Evidence codes: IDA direct assay

Genes annotated directly (1):
- EIF3E (eukaryotic translation initiation factor 3E): part of, IDA PMID:11029466
